microRNA: hsa-miR-6803-3p
Species: Homo sapiens
Database: DIANA-TarBase v9

Targets supported by qCLASH (3):
- ATF5 (activating transcription factor 5)
- MDN1 (midasin AAA ATPase 1)
- TMEM256-PLSCR3 (TMEM256-PLSCR3 readthrough (NMD candidate))
